Dmc1 (DNA meiotic recombinase 1) (part 1 of 4)
Mus musculus, TFLink, small- and large-scale evidence

Targets (12040):
1110004F10Rik, 1700013G24Rik, 1700013H16Rik, 1700018B08Rik, 1700020A23Rik, 1700020L13Rik, 1700020N01Rik, 1700028K03Rik, 1700049E17Rik1, 1700049E17Rik2, 1700056E22Rik, 1700064H15Rik, 1700086D15Rik, 1700102P08Rik, 1810010H24Rik, 1810024B03Rik, 1810049J17Rik, 1810062G17Rik, 2010109A12Rik, 2010315B03Rik, 2200002D01Rik, 2210418O10Rik, 2310009B15Rik, 2310022A10Rik, 2310033P09Rik,
2310057M21Rik, 2310061I04Rik, 2410002F23Rik, 2510039O18Rik, 2610008E11Rik, 2610021A01Rik, 2610318N02Rik, 2700049A03Rik, 2810021J22Rik, 2810408A11Rik, 3110001I22Rik, 3110070M22Rik, 3110082J24Rik, 4833439L19Rik, 4921504E06Rik, 4930404H24Rik, 4930444P10Rik, 4930447C04Rik, 4930469K13Rik, 4930470P17Rik, 4930503L19Rik, 4930507D05Rik, 4930519P11Rik, 4930523C07Rik, 4930524J08Rik,
4930544D05Rik, 4930544G11Rik, 4930550C14Rik, 4930555F03Rik, 4930558K02Rik, 4930579F01Rik, 4930583I09Rik, 4931422A03Rik, 4933406P04Rik, 4933408J17Rik, 4933409G03Rik, 4933424G06Rik, 4933427D06Rik, 4933427D14Rik, 4933428G20Rik, 4933428M09Rik, 4933430I17Rik, 5530401A14Rik, 5730507C01Rik, 5730522E02Rik, 6430548M08Rik, 6430550D23Rik, 6820408C15Rik, 8030441M13Rik, 8030474K03Rik,
9030612E09Rik, 9030624G23Rik, 9130213A22Rik, 9230112D13Rik, 9430015G10Rik, 9530068E07Rik, A130057D12Rik, A230072I06Rik, A2m, A330017A19Rik, A430033K04Rik, A4galt, A530084C06Rik, A630023A22Rik, A730015C16Rik, A730061H03Rik, A730071L15Rik, A830005F24Rik, A830082N09Rik, A930002H24Rik, A930003A15Rik, A930033H14Rik, AA474408, Aaas, Aadacl2,
Aadacl2fm1, AAdacl4fm3, Aadat, Aagab, Aak1, Aamdc, Aamp, Aasdh, Aasdhppt, Aass, Aatf, Aatk, Abat, Abca1, Abca12, Abca15, Abca16, Abca17, Abca2, Abca3, Abca4, Abca5, Abca7, Abca8b, Abcb10,
Abcb1a, Abcb1b, Abcb4, Abcb6, Abcb7, Abcb8, Abcb9, Abcc1, Abcc10, Abcc4, Abcc5, Abcd1, Abcd3, Abcd4, Abce1, Abcf1, Abcf2, Abcf3, Abcg1, Abcg2, Abcg4, Abcg5, Abcg8, Abhd10, Abhd11,
Abhd12, Abhd13, Abhd15, Abhd16a, Abhd17a, Abhd17b, Abhd17c, Abhd18, Abhd3, Abhd4, Abhd5, Abhd6, Abhd8, Abi1, Abi2, Abitram, Abl1, Abl2, Ablim1, Ablim3, Abr, Abra, Abracl, Abraxas1, Abraxas2,
Abt1, Abtb1, Abtb2, Abtb3, Acaa1a, Acaa2, Acaca, Acacb, Acad10, Acad11, Acad12, Acad8, Acad9, Acadl, Acadm, Acads, Acadsb, Acap1, Acap2, Acap3, Acat1, Acat2, Acbd3, Acbd4, Acbd5,
Acbd6, Acbd7, Accs, Ace, Acer2, Acer3, Acin1, Acly, Aco1, Aco2, Acot12, Acot13, Acot2, Acot6, Acot7, Acot8, Acot9, Acox1, Acox3, Acp1, Acp3, Acp5, Acp6, Acp7, Acrbp,
Acsbg1, Acsl1, Acsl3, Acsl4, Acsl6, Acsm2, Acsm3, Acss1, Acss2, Actb, Actg1, Actl6a, Actl6b, Actl7a, Actl7b, Actn2, Actn3, Actn4, Actr10, Actr1a, Actr1b, Actr2, Actr3, Actr3b, Actr5,
Actr6, Actr8, Actrt3, Acvr1, Acvr1b, Acvr1c, Acvr2a, Acvr2b, Acvrl1, Acyp1, Ada, Adad1, Adad2, Adam10, Adam15, Adam17, Adam19, Adam2, Adam22, Adam23, Adam32, Adam5, Adam8, Adam9, Adamts1,
Adamts10, Adamts13, Adamts17, Adamts18, Adamts19, Adamts2, Adamts20, Adamts3, Adamts5, Adamts6, Adamts7, Adamts8, Adamtsl1, Adamtsl3, Adamtsl4, Adar, Adarb1, Adarb2, Adat1, Adat2, Adck1, Adck2, Adck5, Adcy3, Adcy4,
Adcy7, Adcy9, Add1, Add2, Add3, Adgb, Adgra1, Adgra2, Adgra3, Adgrb2, Adgrb3, Adgrg2, Adgrg5, Adgrg6, Adgrl1, Adgrl2, Adgrl3, Adgrl4, Adgrv1, Adh5, Adh6b, Adh7, Adi1, Adipoq, Adipor1,
Adipor2, Adm, Adnp, Adnp2, Ado, Adora1, Adora2b, Adpgk, Adprh, Adprm, Adprs, Adra1d, Adra2b, Adrm1, Adsl, Adss2, Aebp2, Aen, Afap1, Afap1l2, Afdn, Aff1, Aff2, Aff4, Afg1l,
Afg2a, Afg3l1, Afg3l2, Afmid, Aftph, Aga, Agap3, Agbl1, Agbl2, Agbl3, Agbl4, Agbl5, Agfg1, Agfg2, Aggf1, Agk, Agl, Ago1, Ago2, Ago3, Ago4, Agpat1, Agpat3, Agpat4, Agpat5,
Agps, Agrn, Agrp, Agtpbp1, Agtrap, Ahctf1, Ahcy, Ahcyl1, Ahcyl2, Ahdc1, Ahi1, Ahnak, Ahsa1, Ahsa2, AI182371, AI987944, Aicda, Aida, Aifm1, Aifm3, Aig1, Aim2, Aimp1, Aimp2, Aip,
Aire, Airim, AK157302, Ak2, Ak4, Ak6, Ak9, Akain1, Akap1, Akap10, Akap11, Akap12, Akap13, Akap17b, Akap7, Akap8, Akap9, Akip1, Akirin1, Akirin2, Aknad1, Akr1a1, Akr1b1, Akr1b10, Akr1c14,
Akr1c19, Akr7a5, Akt1, Akt1s1, Akt2, Akt3, Aktip, Alad, Alas1, Alcam, Aldh16a1, Aldh18a1, Aldh1a2, Aldh1b1, Aldh1l2, Aldh2, Aldh3a1, Aldh3a2, Aldh4a1, Aldh5a1, Aldh6a1, Aldh7a1, Aldh9a1, Aldoa, Aldoc,
Alg1, Alg10, Alg11, Alg12, Alg13, Alg14, Alg2, Alg3, Alg5, Alg6, Alg8, Alg9, Alk, Alkal1, Alkal2, Alkbh1, Alkbh3, Alkbh4, Alkbh5, Alkbh6, Alkbh7, Alkbh8, Alms1, Aloxe3, Alpk1,
Als2, Alx1, Alyref, Alyref2, Ambra1, Amd1, Amdhd1, Amdhd2, Amelx, Amer1, Amer2, Amer3, Amfr, Amhr2, Amigo1, Amigo2, Ammecr1l, Amn1, Amot, Amotl2, Ampd1, Ampd2, Amph, Amt, Amz1,
Amz2, Anapc1, Anapc10, Anapc11, Anapc13, Anapc15, Anapc16, Anapc2, Anapc4, Anapc5, Anapc7, Ang, Angel2, Angpt4, Ank, Ank1, Ank2, Ank3, Ankdd1b, Ankef1, Ankfy1, Ankhd1, Ankib1, Ankle1, Ankle2,
Ankmy2, Ankra2, Ankrd1, Ankrd10, Ankrd12, Ankrd13a, Ankrd13c, Ankrd13d, Ankrd16, Ankrd17, Ankrd24, Ankrd26, Ankrd28, Ankrd29, Ankrd33, Ankrd34b, Ankrd35, Ankrd37, Ankrd39, Ankrd40, Ankrd42, Ankrd44, Ankrd45, Ankrd46, Ankrd48,
Ankrd50, Ankrd52, Ankrd54, Ankrd6, Ankrd60, Ankrd61, Ankrd65, Ankrd68, Ankrd69, Ankrd7, Ankrd9, Anks1, Anks1b, Anks3, Anks6, Ankzf1, Anln, Ano1, Ano10, Ano3, Ano4, Ano5, Ano6, Anp32a, Anp32b,
Anp32e, Antxr2, Anxa1, Anxa11, Anxa3, Anxa5, Anxa7, Anxa8, Aox2, Ap1ar, Ap1b1, Ap1g1, Ap1m1, Ap1m2, Ap1s1, Ap1s2, Ap1s3, Ap2a1, Ap2b1, Ap2m1, Ap3b1, Ap3d1, Ap3m1, Ap3m2, Ap3s1,
Ap3s2, Ap4b1, Ap4e1, Ap4m1, Ap4s1, Ap5b1, Ap5m1, Ap5s1, Ap5z1, Apaf1, Apba1, Apba2, Apbb1, Apbb1ip, Apbb2, Apbb3, Apc, Apcdd1, Apeh, Apela, Apex1, Apex2, Aph1a, Aph1b, Aph1c,
Api5, Apip, Aplf, Aplp2, Apmap, Apoa5, Apob, Apobec1, Apobec4, Apoc2, Apod, Apoo, Apool, App, Appbp2, Appl1, Appl2, Aprt, Aptx, Aqp11, Aqp7, Aqr, Araf, Arap1, Arap2,
Arb2a, Arc, Arcn1, Arel1, Arf1, Arf2, Arf3, Arf4, Arf5, Arf6, Arfgap2, Arfgap3, Arfgef1, Arfgef3, Arfip1, Arfip2, Arfrp1, Arglu1, Arhgap1, Arhgap10, Arhgap11a, Arhgap12, Arhgap17, Arhgap18, Arhgap19,
Arhgap20, Arhgap21, Arhgap22, Arhgap25, Arhgap26, Arhgap27, Arhgap28, Arhgap29, Arhgap31, Arhgap32, Arhgap33, Arhgap35, Arhgap36, Arhgap39, Arhgap4, Arhgap42, Arhgap44, Arhgap6, Arhgdia, Arhgef1, Arhgef10, Arhgef10l, Arhgef11, Arhgef12, Arhgef15,
Arhgef16, Arhgef17, Arhgef18, Arhgef2, Arhgef26, Arhgef28, Arhgef37, Arhgef38, Arhgef4, Arhgef40, Arhgef5, Arhgef6, Arhgef7, Arhgef9, Arid1a, Arid1b, Arid2, Arid3b, Arid3c, Arid4a, Arid4b, Arid5a, Arih1, Arih2, Ark2n,
Arl1, Arl13b, Arl14ep, Arl15, Arl16, Arl2, Arl2bp, Arl3, Arl4a, Arl4c, Arl4d, Arl5a, Arl5b, Arl6, Arl6ip1, Arl6ip5, Arl6ip6, Arl8b, Arl9, Armc1, Armc10, Armc5, Armc6, Armc7, Armc8,
Armc9, Armcx1, Armcx2, Armcx3, Armcx4, Armcx5, Armcx6, Armh1, Armh3, Arnt, Arnt2, Arpc1a, Arpc1b, Arpc2, Arpc3, Arpc4, Arpc5, Arpc5l, Arpp19, Arrb2, Arrdc1, Arrdc2, Arrdc3, Arrdc4, Arsb,
Arsg, Arsj, Arsk, Art2b, Art3, Art5, Arv1, Arvcf, Arxes1, Arxes2, As3mt, Asah1, Asap1, Asap2, Asap3, Asb1, Asb11, Asb13, Asb15, Asb3, Asb4, Asb6, Asb7, Asb8, Ascc1,
Ascc2, Ascc3, Ascl3, Ascl4, Asf1a, Asf1b, Ash1l, Ash2l, Asic5, Asl, Asmt, Asns, Asnsd1, Aspa, Asph, Asphd1, Asphd2, Aspm, Aspscr1, Aste1, Astn1, Astn2, Asxl1, Asxl2, Asxl3,
Asz1, Atad1, Atad2, Atad2b, Atad3a, Atat1, Ate1, Atf1, Atf2, Atf3, Atf4, Atf5, Atf6, Atf6b, Atf7, Atf7ip, Atf7ip2, Atg10, Atg101, Atg12, Atg13, Atg14, Atg16l1, Atg16l2, Atg2b,
Atg3, Atg4a, Atg4b, Atg4c, Atg4d, Atg5, Atg7, Atg9a, Atic, Atl1, Atl2, Atl3, Atm, Atmin, Atn1, Atoh1, Atosa, Atosb, Atox1, Atp10d, Atp11a, Atp11b, Atp11c, Atp13a1, Atp13a2,
Atp13a3, Atp13a4, Atp1a1, Atp1a3, Atp1b1, Atp1b2, Atp1b3, Atp1b4, Atp23, Atp2a1, Atp2a2, Atp2a3, Atp2b1, Atp2c1, Atp2c2, Atp4a, Atp5f1a, Atp5f1c, Atp5f1d, Atp5f1e, Atp5if1, Atp5mc2, Atp5mc3, Atp5me, Atp5mf,
Atp5mg, Atp5mk, Atp5pb, Atp5pd, Atp5pf, Atp5po, Atp6ap1, Atp6ap2, Atp6v0a1, Atp6v0a2, Atp6v0a4, Atp6v0b, Atp6v0d1, Atp6v0d2, Atp6v0e, Atp6v0e2, Atp6v1a, Atp6v1b1, Atp6v1b2, Atp6v1c1, Atp6v1c2, Atp6v1d, Atp6v1e1, Atp6v1e2, Atp6v1f,
Atp6v1g1, Atp6v1g2, Atp6v1h, Atp7a, Atp7b, Atp8a1, Atp8a2, Atp8b1, Atp8b2, Atp8b4, Atp9b, Atpaf1, Atpaf2, Atpsckmt, Atr, Atraid, Atrip, Atrn, Atrnl1, Atrx, Atxn10, Atxn1l, Atxn2, Atxn2l, Atxn3,
Atxn7, Atxn7l1, Atxn7l2, Atxn7l3, Atxn7l3b, AU015836, AU040320, AU041133, Auh, Aunip, Aup1, Aurka, Aurkaip1, Aurkb, Auts2, Aven, Avl9, Avpi1, AW146154, AW551984, AW554918, Axdnd1, Axin1, Axin2, AY074887,
Azi2, Azin1, B230217C12Rik, B2m, B3galnt1, B3galnt2, B3galt1, B3galt4, B3galt6, B3gat2, B3gat3, B3gnt2, B3gnt5, B3gnt6, B430218F22Rik, B4galnt1, B4galnt2, B4galt1, B4galt2, B4galt3, B4galt4, B4galt5, B4galt6, B930094E09Rik, B9d2,
Babam2, Bacc1, Bach1, Bach2, Bad, Bag1, Bag2, Bag3, Bag4, Bag5, Bahd1, Baiap2, Baiap2l1, Baiap3, Bambi, Banf1, Banp, Bap1, Bard1, Barhl2, Basp1, Batf2, Bax, Baz1a, Baz1b,
Baz2a, Baz2b, BB014433, Bbc3, Bbip1, Bbof1, Bbs10, Bbs12, Bbs2, Bbs4, Bbs5, Bbs7, Bbs9, Bbx, BC016579, BC024978, BC025920, BC029722, BC030500, BC034090, BC035044, BC049762, BC051142, BC053393, BC106179,
Bcan, Bcap29, Bcap31, Bcar1, Bcar3, Bcas1, Bcas2, Bcas3, Bcat1, Bccip, Bcdin3d, Bche, Bckdha, Bckdhb, Bcl10, Bcl11a, Bcl11b, Bcl2, Bcl2l1, Bcl2l11, Bcl2l12, Bcl2l13, Bcl2l15, Bcl2l2, Bcl3,
Bcl6, Bcl7a, Bcl7b, Bcl7c, Bcl9, Bcl9l, Bclaf1, Bclaf3, Bcorl1, Bcr, Bcs1l, Bdkrb1, Bdnf, Bdp1, Becn1, Bend3, Bend4, Bend6, Bend7, Bet1l, Bex2, Bex3, Bex4, Bfar, Bfsp1,
Bglap3, Bgn, Bhlha9, Bhlhb9, Bhlhe40, Bhmt, Bicd1, Bicd2, Bicdl1, Bid, Bin1, Bin2, Bin3, Birc2, Birc3, Birc5, Birc6, Bivm, Blcap, Blm, Blmh, Bloc1s2, Bloc1s3, Bloc1s5, Bloc1s6,
Bltp1, Bltp3a, Bltp3b, Blvra, Blvrb, Blzf1, Bmal1, Bmal2, Bmf, Bmi1, Bmp1, Bmp2, Bmp2k, Bmp4, Bmp7, Bmp8a, Bmp8b, Bmper, Bmpr1a, Bmpr1b, Bmpr2, Bms1, Bmyc, Bnc1, Bnc2,
Bnip1, Bnip2, Bnip3, Bnip3l, Bod1, Bod1l, Bok, Bola1, Bola2, Bola3, Boll, Bop1, Bora, Borcs5, Borcs6, Borcs7, Borcs8, Bpgm, Bphl, Bpifa1, Bpifa2, Bpifa3, Bpifb6, Bpnt1, Bpnt2,
Bptf, Braf, Brap, Brat1, Brca1, Brca2, Brcc3, Brd1, Brd10, Brd2, Brd3, Brd4, Brd7, Brd8, Brd9, Brdt, Brf1, Brf2, Bri3, Bri3bp, Brinp1, Brinp2, Brinp3, Brip1, Brix1,
Brk1, Brme1, Brms1, Brms1l, Brox, Brpf1, Brpf3, Brsk1, Brwd1, Brwd3, Bscl2, Bsdc1, Bsg, Bsn, Bspry, Bst1, Bst2, Btaf1, Btbd1, Btbd10, Btbd16, Btbd18, Btbd2, Btbd3, Btbd6,
Btbd7, Btbd8, Btbd9, Btc, Btd, Btf3, Btf3l4, Btg1, Btg2, Btg3, Btk, Btnl10, Btnl6, Btnl9, Btrc, Bub1, Bub1b, Bub3, Bud13, Bud23, Bud31, Bysl, Bzw1, Bzw2, C130050O18Rik,
C1d, C1galt1, C1galt1c1, C1qbp, C1qtnf12, C1qtnf4, C1qtnf7, C1s2, C2, C2cd2l, C2cd3, C2cd5, C730034F03Rik, C87977, C8b, Ca10, Ca13, Ca2, Ca5b, Ca7, Ca8, Caap1, Cab39, Cab39l, Cabcoco1,
Cabin1, Cables1, Cables2, Cabyr, Cacfd1, Cacna1a, Cacna1b, Cacna1c, Cacna1d, Cacna1e, Cacna1g, Cacna1h, Cacna2d1, Cacna2d3, Cacnb1, Cacnb2, Cacnb3, Cacnb4, Cacng3, Cacng5, Cacng6, Cacng7, Cacul1, Cacybp, Cad,
Cadm1, Cadm2, Cadm3, Cadps, Cadps2, Cage1, Calb1, Calb2, Calca, Calcb, Calcrl, Cald1, Calm1, Calm2, Calm3, Calml3, Caln1, Calr, Calu, Camk1, Camk1d, Camk2d, Camk2g, Camk2n2, Camk4,
Camkk1, Camkk2, Camkmt, Caml, Camsap1, Camsap2, Camsap3, Camta1, Camta2, Cand1, Cand2, Cant1, Canx, Cap1, Cap2, Capn10, Capn12, Capn2, Capn5, Capn6, Capn7, Capns1, Caprin1, Caps2, Capstert,
Capza1, Capza2, Capzb, Card6, Card9, Carf, Carhsp1, Carm1, Carmil3, Carnmt1, Cars1, Cars2, Casc3, Casd1, Cask, Caskin1, Caskin2, Casp16, Casp2, Casp3, Casp6, Casp7, Casp8, Casp8ap2, Casp9,
Casr, Cast, Castor1, Castor2, Casz1, Cat, Catsper2, Catspere2, Catsperg1, Cav1, Cav2, Cav3, Cavin3, Cbfa2t2, Cbfa2t3, Cbfb, Cbl, Cblb, Cblc, Cbll1, Cbln1, Cbln2, Cbln3, Cbr3, Cbr4,
Cbx1, Cbx5, Cbx7, Cby1, Cc2d1b, Cc2d2a, Ccar1, Ccar2, Ccbe1, Ccdc102a, Ccdc107, Ccdc112, Ccdc116, Ccdc117, Ccdc120, Ccdc122, Ccdc124, Ccdc125, Ccdc126, Ccdc127, Ccdc13, Ccdc134, Ccdc136, Ccdc137, Ccdc138,
Ccdc141, Ccdc146, Ccdc148, Ccdc15, Ccdc150, Ccdc152, Ccdc157, Ccdc158, Ccdc162, Ccdc163, Ccdc167, Ccdc169, Ccdc17, Ccdc170, Ccdc171, Ccdc172, Ccdc174, Ccdc175, Ccdc179, Ccdc18, Ccdc180, Ccdc181, Ccdc182, Ccdc184, Ccdc186,
Ccdc190, Ccdc191, Ccdc202, Ccdc22, Ccdc25, Ccdc28a, Ccdc28b, Ccdc30, Ccdc34, Ccdc38, Ccdc39, Ccdc40, Ccdc43, Ccdc47, Ccdc50, Ccdc51, Ccdc57, Ccdc59, Ccdc6, Ccdc61, Ccdc62, Ccdc63, Ccdc66, Ccdc68, Ccdc71,
Ccdc71l, Ccdc73, Ccdc74a, Ccdc77, Ccdc7b, Ccdc81, Ccdc83, Ccdc85a, Ccdc85b, Ccdc85c, Ccdc86, Ccdc87, Ccdc88a, Ccdc88c, Ccdc9, Ccdc90b, Ccdc91, Ccdc92, Ccdc93, Cchcr1, Cckbr, Ccl17, Ccl25, Ccm2, Ccm2l,
Ccn6, Ccna1, Ccna2, Ccnb1, Ccnb1ip1, Ccnb2, Ccnb3, Ccnc, Ccnd2, Ccnd3, Ccndbp1, Ccne1, Ccne2, Ccnf, Ccng1, Ccng2, Ccnh, Ccni, Ccnj, Ccnjl, Ccnk, Ccnl1, Ccnl2, Ccno, Ccnq,
Ccnt1, Ccnt2, Ccny, Ccnyl1, Ccp110, Ccr1l1, Ccr2, Ccr3, Ccr4, Ccr5, Ccr6, Ccr8, Ccr9, Ccsap, Ccser1, Ccser2, Cct3, Cct4, Cct5, Cct6b, Cct7, Cct8, Ccz1, Cd101, Cd109,
Cd14, Cd151, Cd164, Cd1d1, Cd200, Cd200r1, Cd209c, Cd209g, Cd247, Cd248, Cd24a, Cd274, Cd276, Cd28, Cd2ap, Cd2bp2, Cd300a, Cd300lb, Cd320, Cd3d, Cd3g, Cd40, Cd47, Cd55, Cd55b,
Cd72, Cd82, Cd86, Cd9, Cd99l2, Cdadc1, Cdan1, Cdc123, Cdc14a, Cdc14b, Cdc16, Cdc20, Cdc20b, Cdc23, Cdc25a, Cdc25b, Cdc25c, Cdc26, Cdc27, Cdc34b, Cdc37, Cdc37l1, Cdc40, Cdc42bpa, Cdc42bpb,
Cdc42bpg, Cdc42ep1, Cdc42ep2, Cdc42ep3, Cdc42ep4, Cdc42se1, Cdc42se2, Cdc45, Cdc50a, Cdc50b, Cdc50c, Cdc5l, Cdc6, Cdc7, Cdc73, Cdca2, Cdca3, Cdca4, Cdca5, Cdca7, Cdca7l, Cdca8, Cdcp1, Cdh1, Cdh10,
Cdh11, Cdh12, Cdh18, Cdh2, Cdh23, Cdh24, Cdh3, Cdh4, Cdh6, Cdhr2, Cdin1, Cdip1, Cdiptos, Cdk1, Cdk10, Cdk11b, Cdk12, Cdk13, Cdk14, Cdk16, Cdk17, Cdk19, Cdk20, Cdk2ap1, Cdk2ap2,
Cdk4, Cdk5, Cdk5r1, Cdk5rap1, Cdk5rap2, Cdk5rap3, Cdk6, Cdk7, Cdk8, Cdk9, Cdkal1, Cdkl1, Cdkl2, Cdkl3, Cdkl5, Cdkn1b, Cdkn1c, Cdkn2a, Cdkn2aip, Cdkn2b, Cdkn2c, Cdkn2d, Cdkn3, Cdnf, Cdo1,
Cdon, Cdpf1, Cdr2, Cdr2l, Cdrt4, Cds1, Cds2, Cdv3, Cdyl, Cebpb, Cebpd, Cebpg, Cebpz, Cebpzos, Cecr2, Cel, Cela2a, Celf1, Celf2, Celf3, Celf4, Celf5, Celf6, Celsr2, Celsr3,
Cemip2, Cenatac, Cenpa, Cenpc1, Cenpe, Cenpf, Cenph, Cenpi, Cenpk, Cenpl, Cenpm, Cenpn, Cenpo, Cenpp, Cenpq, Cenpt, Cenpu, Cenpv, Cenpw, Cenpx, Cep104, Cep112, Cep120, Cep126, Cep128,
Cep131, Cep135, Cep152, Cep162, Cep164, Cep170, Cep19, Cep192, Cep20, Cep250, Cep290, Cep295, Cep350, Cep41, Cep44, Cep55, Cep57, Cep57l1, Cep63, Cep68, Cep70, Cep72, Cep76, Cep78, Cep83,
Cep85, Cep85l, Cep89, Cep95, Cep97, Cept1, Cercam, Cers2, Cers5, Cers6, Cert1, Ces1h, Cetn2, Cetn3, Cetn4, Cfap119, Cfap126, Cfap161, Cfap20, Cfap206, Cfap20dc, Cfap210, Cfap251, Cfap263, Cfap298,
Cfap299, Cfap300, Cfap36, Cfap44, Cfap46, Cfap47, Cfap52, Cfap54, Cfap57, Cfap58, Cfap61, Cfap69, Cfap73, Cfap74, Cfap97, Cfap97d1, Cfap97d2, Cfdp1, Cfi, Cfl1, Cfl2, Cflar, Cfp, Cftr, Cgas,
Cggbp1, Cgn, Cgnl1, Cgref1, Cgrrf1, Ch25h, Chac1, Chac2, Chadl, Chaf1a, Chaf1b, Chchd1, Chchd10, Chchd2, Chchd2l2, Chchd3, Chchd5, Chchd6, Chchd7, Chd1, Chd1l, Chd2, Chd3, Chd4, Chd5,
Chd6, Chd7, Chd8, Chd9, Chdh, Chek1, Chek2, Cherp, Chfr, Chgb, Chic1, Chic2, Chid1, Chil5, Chka, Chkb, Chm, Chmp1a, Chmp1b2, Chmp2a, Chmp2b, Chmp3, Chmp4b, Chmp5, Chmp6,
Chmp7, Chn1, Chn2, Chordc1, Chp1, Chp2, Chpf, Chpf2, Chpt1, Chrac1, Chrd, Chrm1, Chrm3, Chrm4, Chrm5, Chrna3, Chrna6, Chrna7, Chrna9, Chrnb1, Chrnb2, Chrnb3, Chrnb4, Chrng, Chst10,
Chst13, Chst14, Chst3, Chst9, Chsy1, Chtf8, Chtop, Chuk, Churc1, Ciao1, Ciao2a, Ciao2b, Ciapin1, Ciart, Cib1, Cib2, Cib4, Cibar1, Cic, Cilk1, Cimap2, Cimip2b, Cimip2c, Cinp, Cip2a,
Cipc, Cirbp, Cirsr, Cisd1, Cisd2, Cisd3, Cish, Cit, Cited1, Cited2, Cited4, Ciz1, Ckap2, Ckap2l, Ckap4, Ckap5, Cklf, Cks1b, Cks2, Clasp1, Clasrp, Clba1, Clca1, Clca3a1, Clcc1,
Clcf1, Clcn2, Clcn3, Clcn4, Clcn5, Clcn6, Clcn7, Cldn1, Cldn10, Cldn11, Cldn12, Cldn13, Cldn14, Cldn15, Cldn16, Cldn17, Cldn19, Cldn2, Cldn7, Cldnd1, Clec10a, Clec11a, Clec16a, Clec18a, Clec1a,
Clec2l, Clec2m, Clgn, Clhc1, Clic1, Clic4, Clint1, Clip1, Clip2, Clip3, Clk1, Clk2, Clk3, Clk4, Cln3, Cln5, Cln6, Clns1a, Clock, Clpb, Clpp, Clptm1, Clptm1l, Clpx, Clrn1,
Clspn, Clstn1, Clstn2, Clstn3, Clta, Cltb, Cltc, Cltrn, Cluh, Clvs2, Clybl, Cma1, Cmas, Cmc1, Cmc2, Cmc4, Cmklr1, Cmklr2, Cmpk1, Cmss1, Cmtm3, Cmtm5, Cmtm7, Cmtm8, Cmtr1,
Cmtr2, Cmya5, CN725425, Cnbd2, Cnbp, Cndp2, Cnep1r1, Cnfn, Cngb1, Cnih1, Cnih2, Cnih4, Cnksr1, Cnksr2, Cnksr3, Cnmd, Cnn2, Cnn3, Cnnm2, Cnnm3, Cnnm4, Cnot1, Cnot11, Cnot12, Cnot2,
Cnot3, Cnot4, Cnot6, Cnot6l, Cnot7, Cnot8, Cnot9, Cnp, Cnppd1, Cnpy3, Cnpy4, Cnr1, Cnrip1, Cnst, Cntd1, Cntln, Cntn2, Cntn4, Cntn5, Cntn6, Cntnap2, Cntnap3, Cntnap4, Cntnap5a, Cntrl,
Coa3, Coa4, Coa5, Coa6, Coa7, Coa8, Cobl, Cobll1, Cog1, Cog3, Cog4, Cog5, Cog6, Cog8, Coil, Col11a1, Col16a1, Col17a1, Col19a1, Col1a2, Col25a1, Col26a1, Col2a1, Col4a3, Col4a5,
Col4a6, Col5a2, Col6a1, Col6a4, Col6a5, Col7a1, Col8a1, Col8a2, Col9a1, Col9a2, Colec12, Colgalt1, Colq, Commd1, Commd10, Commd1b, Commd2, Commd3, Commd6, Commd7, Commd8, Commd9, Comt, Comtd1, Cop1,
Copa, Copb1, Copb2, Cope, Copg2, Coprs, Cops2, Cops3, Cops4, Cops5, Cops6, Cops7a, Cops7b, Cops8, Cops9, Copz1, Copz2, Coq10b, Coq2, Coq3, Coq5, Coq6, Coq7, Coq8a, Coq8b,
Coq9, Corin, Coro1a, Coro1b, Coro1c, Coro2a, Coro2b, Coro6, Coro7, Cotl1, Cox10, Cox11, Cox14, Cox15, Cox16, Cox17, Cox18, Cox19, Cox20, Cox4i1, Cox5a, Cox5b, Cox5b-ps, Cox6a1, Cox6b1,
Cox6b2, Cox6c, Cox7a1, Cox7a2, Cox7a2l, Cox7b, Cox7b2, Cox7c, Cox8a, Cox8c, Coxfa4, Coxfa4l2, Coxfa4l3, Cp, Cpap, Cpe, Cpeb1, Cpeb2, Cpeb3, Cpeb4, Cped1, Cplane1, Cplx3, Cpm, Cpn1,
Cpne1, Cpne2, Cpne3, Cpne4, Cpne7, Cpne8, Cpne9, Cpped1, Cpq, Cpsf1, Cpsf2, Cpsf3, Cpsf4, Cpsf4l, Cpsf6, Cpsf7, Cpt1a, Cpt1b, Cpt2, Cptp, Cpxm1, Cpxm2, Crabp1, Crabp2, Cracd,
Cracdl, Cracr2b, Cradd, Cramp1, Crat, Crb2, Crb3, Crbn, Crcp, Creb1, Creb3, Creb3l2, Creb3l4, Crebl2, Crebrf, Crebzf, Creg1, Creg2, Creld1, Creld2, Crem, Crhbp, Crim1, Crip1, Crip2,
Cript, Cripto, Crisp2, Crk, Crkl, Crlf2, Crlf3, Crls1, Crmp1, Crnkl1, Crot, Crppa, Crtac1, Crtam, Crtap, Crtc1, Crtc2, Crtc3, Crxos, Cry1, Cry2, Cryab, Crybg1, Crybg2, Crybg3,
Cryge, Crygn, Cryl1, Cryz, Cryzl1, Cs, Csdc2, Csde1, Cse1l, Csf1, Csf1r, Csgalnact1, Csgalnact2, Csk, Csmd3, Csnk1a1, Csnk1d, Csnk1g1, Csnk1g2, Csnk1g3, Csnk2a1, Csnk2a2, Csnk2a2ip, Csnk2b, Cspp1,
Csrnp2, Csrnp3, Csrp1, Csrp2, Cst3, Csta1, Cstb, Cstf1, Cstf2, Cstf2t, Cstf3, Ct47, Ct55, Ctbp1, Ctbp2, Ctbs, Ctc1, Ctcf, Ctcfl, Ctdnep1, Ctdp1, Ctdsp1, Ctdsp2, Ctdspl, Ctdspl2,
Ctf2, Cth, Cthrc1, Ctnna1, Ctnna2, Ctnna3, Ctnnal1, Ctnnb1, Ctnnbl1, Ctnnd1, Ctnnd2, Ctns, Ctps1, Ctps2, Ctr9, Ctrc, Ctrl, Ctsa, Ctsc, Ctsd, Ctsf, Ctsh, Ctsl, Ctso, Cttn,
Cttnbp2, Cttnbp2nl, Ctu2, Ctxn1, Ctxn2, Cuedc1, Cuedc2, Cul1, Cul2, Cul3, Cul4a, Cul4b, Cul5, Cul9, Cuta, Cux1, Cux2, Cwc15, Cwc22, Cwc25, Cwc27, Cwf19l2, Cwh43, Cx3cl1, Cxadr,
Cxcl1, Cxcl11, Cxcl12, Cxcl17, Cxcl2, Cxcl3, Cxcr3, Cxcr4, Cxxc1, Cxxc4, Cyb561, Cyb561a3, Cyb561d1, Cyb5a, Cyb5b, Cyb5d1, Cyb5d2, Cyb5r1, Cyb5r3, Cyb5r4, Cyb5rl, Cyc1, Cycs, Cyct, Cyfip1,
Cyfip2, Cygb, Cyhr1, Cyld, Cym, Cyp1a1, Cyp1a2, Cyp1b1, Cyp20a1, Cyp27a1, Cyp2c68, Cyp2d22, Cyp2r1, Cyp2s1, Cyp2u1, Cyp39a1, Cyp46a1, Cyp4f18, Cyp4v3, Cyp4x1, Cyp51, Cyp7b1, Cyren, Cyrib, Cys1,
Cystm1, Cyth1, Cyth2, Cyth3, Cytip, Cytl1, Cyyr1, Czib, D030025P21Rik, D130043K22Rik, D16Ertd472e, D17H6S53E, D1Pas1, D2hgdh, D330020A13Rik, D3Ertd751e, D430019H16Rik, D430041D05Rik, D5Ertd579e, D630036H23Rik, D630045J12Rik, D7Ertd443e, D8Ertd738e, D930048N14Rik, Daam1,
Dab1, Dab2, Dab2ip, Dach1, Dach2, Dact1, Dact2, Dact3, Dad1, Dag1, Dagla, Daglb, Dand5, Dap, Dap3, Dapk2, Dapp1, Dars1, Dars2, Daxx, Dazap1, Dazap2, Dazl, Dbf4, Dbi,
Dbil5, Dbn1, Dbndd2, Dbnl, Dbp, Dbr1, Dbt, Dbx2, Dcaf1, Dcaf10, Dcaf11, Dcaf12, Dcaf13, Dcaf17, Dcaf4, Dcaf5, Dcaf6, Dcaf7, Dcaf8, Dcaf8l, Dcakd, Dcbld1, Dcbld2, Dchs1, Dck,
Dclk1, Dclk2, Dclk3, Dclre1a, Dclre1b, Dclre1c, Dcn, Dcp1a, Dcp1b, Dcp2, Dcph1, Dcps, Dcst1, Dctd, Dctn1, Dctn2, Dctn3, Dctn4, Dctn5, Dctn6, Dctpp1, Dcun1d1, Dcun1d2, Dcun1d3, Dcun1d4,
Dcun1d5, Dda1, Ddah1, Ddah2, Ddb1, Ddb2, Ddc, Ddhd1, Ddhd2, Ddi1, Ddi2, Ddias, Ddit4, Ddit4l, Ddrgk1, Ddt, Ddx1, Ddx10, Ddx11, Ddx17, Ddx18, Ddx19a, Ddx19b, Ddx20, Ddx21,
Ddx23, Ddx24, Ddx25, Ddx27, Ddx28, Ddx31, Ddx39a, Ddx39b, Ddx3x, Ddx3y, Ddx4, Ddx42, Ddx47, Ddx49, Ddx50, Ddx52, Ddx55, Ddx56, Ddx59, Ddx6, Ddx60, Deaf1, Decr1, Dedd, Dedd2,
Def8, Defb3, Defb30, Defb42, Defb45, Degs1, Dek, Dele1, Dennd10, Dennd11, Dennd1a, Dennd1b, Dennd2a, Dennd2c, Dennd3, Dennd4a, Dennd4b, Dennd5a, Dennd5b, Dennd6a, Dennd6b, Denr, Depdc1a, Depdc1b, Depdc5,
Depdc7, Depp1, Deptor, Dera, Derl1, Derl2, Derl3, Derpc, Desi1, Desi2, Det1, Deup1, Dexi, Dffb, Dgat1, Dgat2, Dgcr2, Dgcr8, Dgkb, Dgkd, Dgke, Dgkh, Dgki, Dgkq, Dgkz,
Dglucy, Dguok, Dhcr24, Dhcr7, Dhdds, Dhdh, Dhfr, Dhodh, Dhps, Dhrs1, Dhrs11, Dhrs3, Dhrs7, Dhtkd1, Dhx15, Dhx16, Dhx29, Dhx30, Dhx32, Dhx33, Dhx34, Dhx35, Dhx36, Dhx38, Dhx40,
Dhx57, Dhx9, Diablo, Diaph1, Diaph2, Diaph3, Dicer1, Dido1, Dimt1, Dio3, Dip2a, Dip2b, Dip2c, Dipk1a, Dipk1c, Dipk2a, Dis3, Dis3l, Dis3l2, Disp1, Disp2, Disp3, Dixdc1, Dkc1, Dkk1,
Dkk2, Dlat, Dlc1, Dld, Dlec1, Dlg1, Dlg2, Dlg3, Dlg4, Dlg5, Dlgap1, Dlgap2, Dlgap3, Dlgap4, Dlgap5, Dlk1, Dll1, Dll3, Dll4, Dlst, Dlx2, Dlx6, Dmac1, Dmac2, Dmac2l,
Dmc1, Dmd, Dmgdh, Dmkn, Dmrt2, Dmrt3, Dmrta2, Dmrtb1, Dmrtc1b, Dmrtc2, Dmtf1, Dmtn, Dmwd, Dmxl1, Dmxl2, Dna2, Dnaaf1, Dnaaf10, Dnaaf11, Dnaaf19, Dnaaf2, Dnaaf4, Dnaaf5, Dnaaf6, Dnah1,
Dnah2, Dnah6, Dnah7a, Dnah7b, Dnah7c, Dnai1, Dnai2, Dnai3, Dnai4, Dnai7, Dnaja1, Dnaja2, Dnaja3, Dnaja4, Dnajb1, Dnajb11, Dnajb12, Dnajb14, Dnajb2, Dnajb3, Dnajb4, Dnajb5, Dnajb6, Dnajb7, Dnajc1,
Dnajc10, Dnajc11, Dnajc12, Dnajc13, Dnajc14, Dnajc16, Dnajc17, Dnajc18, Dnajc19, Dnajc2, Dnajc21, Dnajc22, Dnajc24, Dnajc25, Dnajc27, Dnajc28, Dnajc3, Dnajc4, Dnajc5, Dnajc5g, Dnajc6, Dnajc7, Dnajc8, Dnajc9, Dnase1l1,
Dnase2a, Dner, Dnhd1, Dnlz, Dnm1, Dnm1l, Dnm2, Dnm3, Dnmt1, Dnmt3a, Dnmt3b, Dnmt3l, Dnpep, Dnttip1, Dnttip2, Doc2a, Dock10, Dock2, Dock3, Dock4, Dock5, Dock7, Dock8, Dock9, Dok2,
Dolk, Dolpp1, Donson, Dop1a, Dot1l, Dpagt1, Dpcd, Dpep1, Dpep3, Dpf1, Dpf2, Dpf3, Dph1, Dph2, Dph3, Dph5, Dph6, Dpm1, Dpm3, Dpp10, Dpp3, Dpp4, Dpp8, Dppa3, Dpy19l1,
Dpy19l2, Dpy19l3, Dpy19l4, Dpy30, Dpyd, Dpys, Dpysl2, Dpysl3, Dpysl4, Dpysl5, Dqx1, Dr1, Dram1, Dram2, Drap1, Draxin, Drc10, Drc11, Drc12, Drc3, Drc8, Drd4, Drg1, Drg2, Drosha,
Drp2, Dscc1, Dse, Dsel, Dsg2, Dsg3, Dsn1, Dst, Dstn, Dstyk, Dtd1, Dtd2, Dthd1, Dtl, Dtnb, Dtnbp1, Dtwd2, Dtx2, Dtx3, Dtx3l, Dtymk, Duox2, Duoxa2, Dus1l, Dus2,
Dus3l, Dus4l, Dusp1, Dusp10, Dusp11, Dusp12, Dusp13, Dusp14, Dusp15, Dusp16, Dusp18, Dusp19, Dusp21, Dusp22, Dusp23, Dusp26, Dusp3, Dusp4, Dusp5, Dusp7, Dut, Dux, Duxf3, Dvl1, Dvl2,
Dvl3, Dxo, Dydc1, Dym, Dync1h1, Dync1i1, Dync1i2, Dync1li1, Dync1li2, Dync2h1, Dync2i1, Dync2li1, Dynll1, Dynll2, Dynlrb1, Dynlt1, Dynlt2b, Dynlt3, Dynlt5, Dyrk1a, Dyrk1b, Dyrk2, Dyrk3, Dysf, Dzank1,
Dzip1l, Dzip3, E030030I06Rik, E130114P18Rik, E130116L18Rik, E130208F15Rik, E230025N22Rik, E2f1, E2f2, E2f3, E2f4, E2f5, E2f6, E2f7, E2f8, E4f1, Eaf1, Eaf2, Eapp, Ear10, Ears2, Ebag9, Ebf2, Ebf3, Ebf4
